# WP_INTERLEUKIN_1_IL_1_STRUCTURAL_PATHWAY

Organism: Homo sapiens
Source: MSigDB 2026.2.Hs, WikiPathways

Interleukin 1 IL 1 structural pathway

Members (49):
- ATF2 (activating transcription factor 2)
- CHUK (component of inhibitor of nuclear factor kappa B kinase complex)
- EIF4E (eukaryotic translation initiation factor 4E)
- ELK1 (ETS transcription factor ELK1)
- FOS (Fos proto-oncogene, AP-1 transcription factor subunit)
- IKBKB (inhibitor of nuclear factor kappa B kinase subunit beta)
- IL1A (interleukin 1 alpha)
- IL1R1 (interleukin 1 receptor type 1)
- IL1RAP (interleukin 1 receptor accessory protein)
- IRAK1 (interleukin 1 receptor associated kinase 1)
- IRAK2 (interleukin 1 receptor associated kinase 2)
- IRAK4 (interleukin 1 receptor associated kinase 4)
- IRF7 (interferon regulatory factor 7)
- MAP2K1 (mitogen-activated protein kinase kinase 1)
- MAP2K2 (mitogen-activated protein kinase kinase 2)
- MAP2K3 (mitogen-activated protein kinase kinase 3)
- MAP2K4 (mitogen-activated protein kinase kinase 4)
- MAP2K6 (mitogen-activated protein kinase kinase 6)
- MAP2K7 (mitogen-activated protein kinase kinase 7)
- MAP3K1 (mitogen-activated protein kinase kinase kinase 1)
- MAP3K14 (mitogen-activated protein kinase kinase kinase 14)
- MAP3K3 (mitogen-activated protein kinase kinase kinase 3)
- MAP3K7 (mitogen-activated protein kinase kinase kinase 7)
- MAP3K8 (mitogen-activated protein kinase kinase kinase 8)
- MAPK1 (mitogen-activated protein kinase 1)
- MAPK10 (mitogen-activated protein kinase 10)
- MAPK11 (mitogen-activated protein kinase 11)
- MAPK14 (mitogen-activated protein kinase 14)
- MAPK3 (mitogen-activated protein kinase 3)
- MAPK8 (mitogen-activated protein kinase 8)
- MAPK9 (mitogen-activated protein kinase 9)
- MAPKAPK2 (MAPK activated protein kinase 2)
- MBP (myelin basic protein)
- MKNK1 (MAPK interacting serine/threonine kinase 1)
- MKNK2 (MAPK interacting serine/threonine kinase 2)
- MYC (MYC proto-oncogene, bHLH transcription factor)
- MYD88 (MYD88 innate immune signal transduction adaptor)
- NFKB1 (nuclear factor kappa B subunit 1)
- NFKBIA (NFKB inhibitor alpha)
- NFKBIB (NFKB inhibitor beta)
- RELA (RELA proto-oncogene, NF-kB subunit)
- RPS6KA5 (ribosomal protein S6 kinase A5)
- SAFB (scaffold attachment factor B)
- TAB1 (TGF-beta activated kinase 1 (MAP3K7) binding protein 1)
- TAB2 (TGF-beta activated kinase 1 (MAP3K7) binding protein 2)
- TAB3 (TGF-beta activated kinase 1 (MAP3K7) binding protein 3)
- TANK (TRAF family member associated NFKB activator)
- TOLLIP (toll interacting protein)
- TRAF6 (TNF receptor associated factor 6)

Exact source: WP2637
